# muscle cell of abdominal 6 ventral oblique muscle 1

Organism: Drosophila melanogaster
Source: FlyBase phenotype annotations (phenotypic class, or the anatomical structure affected)

Any muscle cell (FBbt:00005074) that is part of some abdominal 6 ventral oblique muscle 1 (FBbt:00058688).

Genes whose perturbation gives this phenotype (2):
- rho (rhomboid): rho<5> PMID:8426233
- insc (inscuteable): insc<3> PMID:7615665

Identifier: FBbt:00000882
Synonyms: A6 VO1 cell
Parent terms: is a muscle cell of A1-7 ventral oblique muscle 1; is a abdominal 6 ventral oblique muscle cell; part of abdominal 6 ventral oblique muscle 1
